# histone H3K9 demethylase activity

Organism: Arabidopsis thaliana
Source: Gene Ontology annotations
Aspect: molecular function
Evidence codes: IBA biological aspect of ancestor; IDA direct assay; IEA electronic annotation; IMP mutant phenotype; ISS sequence or structural similarity

Catalysis of the removal of a methyl group from a modified lysine residue at position 9 of the histone H3 protein.

Genes annotated directly (7):
- AT1G09060 (JmjC domain protein JMJ24): enables, IBA
- AT1G11950 (Transcription factor jumonji (jmjC) domain-containing protein): enables, IEA; IBA
- AT1G62310 (transcription factor jumonji (jmjC) domain-containing protein): enables, IEA; IBA
- AT4G00990 (Transcription factor jumonji (jmjC) domain-containing protein): enables, IDA PMID:28650521; IEA; IBA
- B160 (protein B160): enables, IEA; IBA
- IBM1 (Transcription factor jumonji (jmjC) domain-containing protein): enables, IDA PMID:20834229; IMP PMID:22580822; IDA PMID:22772985; IEA; 2 more
- PKDM7D (Transcription factor jumonji (jmj) family protein / zinc finger (C5HC2 type) family protein): enables, IDA (happens during meiotic cell cycle; occurs in PO:0020047) PMID:32572214

Further genes annotated to more specific terms (1):
- JMJD5 (2-oxoglutarate (2OG) and Fe(II)-dependent oxygenase superfamily protein)

Identifier: GO:0032454
Synonyms: histone demethylase activity (H3-K9 specific); histone H3-K49 demethylase activity; histone H3-methyl-lysine-9 demethylase activity
Parent terms: is a histone H3 demethylase activity
Child terms with annotated genes: histone H3K9me/H3K9me2 demethylase activity (2); histone H3K9me2/H3K9me3 demethylase activity (1)
